# Duodenal Goblet cell - Small Intestine

Organism: Homo sapiens
Source: Enrichr library HuBMAP ASCTplusB augmented 2022
Set type: marker genes of a cell type
Resource: https://hubmapconsortium.github.io/ccf-asct-reporter/

Genes (102):
- ADGRG7 (adhesion G protein-coupled receptor G7)
- AFF1 (ALF transcription elongation factor 1)
- ALPI (alkaline phosphatase, intestinal)
- ANPEP (alanyl aminopeptidase, membrane)
- AQP1 (aquaporin 1 (Colton blood group))
- ARHGEF16 (Rho guanine nucleotide exchange factor 16)
- ATOH1 (atonal bHLH transcription factor 1)
- C11orf86 (chromosome 11 open reading frame 86)
- C5orf24 (chromosome 5 open reading frame 24)
- CBLC (Cbl proto-oncogene C)
- CCL25 (C-C motif chemokine ligand 25)
- CDC42EP5 (CDC42 effector protein 5)
- CDX1 (caudal type homeobox 1)
- CHGA (chromogranin A)
- CLCA1 (chloride channel accessory 1)
- CLCA4 (chloride channel accessory 4)
- CLDN23 (claudin 23)
- CLDN3 (claudin 3)
- CLRN3 (clarin 3)
- CNN3 (calponin 3)
- CPS1 (carbamoyl-phosphate synthase 1)
- CYP27A1 (cytochrome P450 family 27 subfamily A member 1)
- DDC (dopa decarboxylase)
- DMBT1 (deleted in malignant brain tumors 1)
- DPEP1 (dipeptidase 1)
- ERP44 (endoplasmic reticulum protein 44)
- FAR1 (fatty acyl-CoA reductase 1)
- FCGBP (Fc gamma binding protein)
- FCGRT (Fc gamma receptor and transporter)
- FLVCR1 (FLVCR choline and heme transporter 1)
- GBA3 (glucosylceramidase beta 3 (gene/pseudogene))
- GPA33 (glycoprotein A33)
- GPD1 (glycerol-3-phosphate dehydrogenase 1)
- GUCA2A (guanylate cyclase activator 2A)
- HADHB (hydroxyacyl-CoA dehydrogenase trifunctional multienzyme complex subunit beta)
- HEPACAM2 (HEPACAM family member 2)
- ID4 (inhibitor of DNA binding 4)
- ISX (intestine specific homeobox)
- ITFG1 (integrin alpha FG-GAP repeat containing 1)
- ITLN1 (intelectin 1)
- ITPRID2 (ITPR interacting domain containing 2)
- JMJD1C (jumonji domain containing 1C)
- KIF12 (kinesin family member 12)
- KRT8 (keratin 8)
- LARP4B (La ribonucleoprotein 4B)
- LGALS2 (galectin 2)
- LGALS4 (galectin 4)
- LPGAT1 (lysophosphatidylglycerol acyltransferase 1)
- MALRD1 (MAM and LDL receptor class A domain containing 1)
- MAN2A1 (mannosidase alpha class 2A member 1)
- MDK (midkine)
- MEP1A (meprin A subunit alpha)
- MISP (mitotic spindle positioning)
- MKLN1 (muskelin 1)
- MOGAT2 (monoacylglycerol O-acyltransferase 2)
- MUC2 (mucin 2, oligomeric mucus/gel-forming)
- MYO7B (myosin VIIB)
- NCOA1 (nuclear receptor coactivator 1)
- NGEF (neuronal guanine nucleotide exchange factor)
- NHSL1 (NHS like 1)
- OTC (ornithine transcarbamylase)
- PDCD6IP (programmed cell death 6 interacting protein)
- PHGR1 (proline, histidine and glycine rich 1)
- PHLPP2 (PH domain and leucine rich repeat protein phosphatase 2)
- PKDCC (protein kinase domain containing, cytoplasmic)
- PKP3 (plakophilin 3)
- PLA2G12B (phospholipase A2 group XIIB)
- PLA2G2A (phospholipase A2 group IIA)
- PNLIPRP2 (pancreatic lipase related protein 2 (gene/pseudogene))
- PTPRD (protein tyrosine phosphatase receptor type D)
- PTPRH (protein tyrosine phosphatase receptor type H)
- RAB1A (RAB1A, member RAS oncogene family)
- RFLNA (refilin A)
- RNF186 (ring finger protein 186)
- SELENOI (selenoprotein I)
- SELENOP (selenoprotein P)
- SEMA6D (semaphorin 6D)
- SI (sucrase-isomaltase)
- SLC26A2 (solute carrier family 26 member 2)
- SLC39A5 (solute carrier family 39 member 5)
- SLC6A19 (solute carrier family 6 member 19)
- SMAD4 (SMAD family member 4)
- SNX13 (sorting nexin 13)
- SOWAHA (sosondowah ankyrin repeat domain family member A)
- SPINK1 (serine peptidase inhibitor Kazal type 1)
- SST (somatostatin)
- SSTR1 (somatostatin receptor 1)
- ST14 (ST14 transmembrane serine protease matriptase)
- STAM2 (signal transducing adaptor molecule 2)
- SULT1E1 (sulfotransferase family 1E member 1)
- TFG (trafficking from ER to golgi regulator)
- TM6SF2 (transmembrane 6 superfamily member 2)
- TMEM168 (transmembrane protein 168)
- TMEM176B (transmembrane protein 176B)
- TMEM37 (transmembrane protein 37)
- TMEM82 (transmembrane protein 82)
- TSPAN12 (tetraspanin 12)
- TSPAN7 (tetraspanin 7)
- UGT2A3 (UDP glucuronosyltransferase family 2 member A3)
- URAD (ureidoimidazoline (2-oxo-4-hydroxy-4-carboxy-5-) decarboxylase)
- XDH (xanthine dehydrogenase)
- ZHX1 (zinc fingers and homeoboxes 1)
